SMAD1 (SMAD family member 1)
Homo sapiens, ChEA3 tissue library, retina

Content: genes co-expressed with the factor in samples of this tissue

Co-expressed genes (299):
SPAG17, MMRN1, SCN11A, PPIP5K2, LEF1, NEK3, LDLRAD3, SKIDA1, AGO1, GLYATL1B, CFAP20DC, E2F5, SORCS3, NDST4, SETP17, CYSLTR2, BCL7A, TMEM131L, TAFA2, AGPAT4, S1PR3, DRAXIN, SIMC1, LEAP2, ATXN7L1,
E2F8, RNF175, LYG1, TRIM71, TRIM45, USP24, R3HDM1, ADGRL2, NASP, BMS1P2, ZNF740, PLEKHG1, FIGN, SCHIP1, PLEKHA1, CEP41, OR9A1P, SRSF12, GAL3ST4, FAM117B, RP11-705C15.2, GREB1, KCNMB2, MED17, ANKRD50,
RP11-248C1.3, WBP11P1, KLF7, RP11-524C21.1, WDR27, TFDP2, DNAJC24, SCUBE3, TECTA, MTBP, VSTM5, ZNF623, S100PBP, IRAK3, KCNK10, CAVIN4, CD160, CNOT2, TACC2, SMAD9, RP11-551L14.8, CACNA1E, CASP2, RP11-537E18.1, RTKN2,
CCNA1, PLEKHG4B, PDZK1, LGR5, CPAP, PRSS45P, FILIP1, MTERF1, MYO16, POLR1HASP, PDE7A, RP11-667M19.9, ZC3H13, RSRP1, SEMA6A, MSH5, RPL32P3, TMEM169, NAA40, SPSB4, HIP1, PLXNC1, RIPOR2, FNBP1L, PLEKHA8,
TBC1D7, ZNF605, PGM2L1, HMGB1P47, TRMT10B, PRDM6, MED28, GALNT8, UBXN2B, PTF1A, MYSM1, PIK3C2B, JRK, RP11-159H10.1, SH2D3C, MTMR9LP, SOX11, POU6F2, ARHGAP19, RPS15AP18, SESTD1, MTND5P28, PAXIP1, PHACTR4, OSGEP,
HPX, ZNF767P, RGS17, DMTF1, TTF2, NBPF1, CNOT10, UBTD2, RP3-344J20.3, CBL, SREK1, CPA5, ZNF169, ZNF827, ST8SIA4, FAM13B, GLYAT, TOX, C3orf49, SRGAP2, IL18BP, CCNYL1, RP11-462B18.3, MASP2, XPR1,
ENKUR, SLIT2, CNR1, FOXN4, SLC10A7, PAX6, SAPCD1, TAS2R4, CEP162, MYO1B, GLI1, MIR1915HG, TRIM24, P2RY12, RP11-308D16.2, AGAP4, ZNF37BP, BMS1P1, MSANTD2, RP3-403A15.5, SLC25A40, RP11-1042B17.4, ZNF852, ACVR2B, XX-CR54.1,
CTSLP2, NPY5R, VASH2, TMEFF1, TTC29, NSUN6, TMEM218, TEKT2, BCL11A, EZH2, EBF2, ADGRA3, BHMT, FUT9, HEY1, DCAF16, LRRC55, PURG, EGFL8, SENP7, FLVCR1, TTC21A, CDC7, OTUD3, WDR19,
ZNF713, AGBL2, ZNF117, C8orf44, SLC38A4, GLYATL1P2, RUFY2, SP1, GPR161, ATOH7, DCLRE1C, CDH9, NHLRC3, LPAR6, ZCCHC8, JAKMIP2, SYT16, PPHLN1, CHRM5, MLLT10, TCP11, ZBTB39, TEX10, CCDC77, LRCH3,
CTC-278L1.1, USP4, KIF15, GSK3B, CAMK4, RP5-1166A24.1, RAB2B, TAS2R5, NBPF12, KRT9, CICP27, SFPQ, ERV3-1, TMTC2, AKAP19, KANSL1L, NSUN5P1, RAD54L2, TUT4, MTHFD2L, TNKS, ANAPC4, CUX2, ZNF789, MEX3A,
SMTNL1, AKR1C1, NKTR, RP11-115M14.1, EP400, GCNT2, HERC2P9, SLAMF8, SLC4A8, CTC-493P15.2, PBRM1, FGFBP3, KCNMB4, TAF1A, CEP78, CDC14A, POGZ, TAS2R6P, RP11-488L18.4, CCDC158, TRNAU1AP, EBLN2, C1orf52, SULT1C4, NLN,
CCDC14, PRR3, SORCS1, PRSS37, FANCC, STX7, AC024560.3, KANSL3, HP1BP3, APAF1, NHLH2, KDM2B, C4orf17, NWD2, RP11-166N6.1, RP11-656G20.1, SLIT1, LHCGR, ZNF215, TRA2B, STMN1, EPHA5, GRM2, PTPRO
